# positive regulation of Wnt signaling pathway, planar cell polarity pathway

Organism: Bos taurus
Source: Gene Ontology annotations
Aspect: biological process
Evidence codes: IBA biological aspect of ancestor; IEA electronic annotation

Any process that activates or increases the frequency, rate or extent of Wnt signaling pathway, planar cell polarity pathway.

Genes annotated directly (2):
- NKD1 (NKD inhibitor of WNT signaling pathway 1): involved in, IEA
- PLEKHA4 (pleckstrin homology domain containing A4): involved in, IBA; IEA

Identifier: GO:2000096
Synonyms: positive regulation of PCP pathway; positive regulation of Wnt receptor signaling pathway, planar cell polarity pathway; positive regulation of Wnt receptor signalling pathway, planar cell polarity pathway; positive regulation of Wnt-activated signaling pathway, planar cell polarity pathway
Parent terms: is a positive regulation of non-canonical Wnt signaling pathway; is a regulation of Wnt signaling pathway, planar cell polarity pathway
Regulates: positively regulates Wnt signaling pathway, planar cell polarity pathway
